Organism: Drosophila melanogaster
Source: FlyEnrichr library GO Molecular Function 2018
Set type: genes annotated to a Gene Ontology molecular function

Genes (101):
ari-1, ari-2, ATP7, az2, Blm, bon, bor, CAHbeta, Cbl, CG10916, CG11414, CG12099, CG13481, CG13605, CG13623, CG15011, CG15814, CG16781, CG17048, CG17721, CG17991, CG17996, CG2111, CG2617, CG30022,
CG31233, CG32369, CG32473, CG33552, CG34308, CG4325, CG4467, CG5071, CG5555, CG6071, CG7376, CG8003, CG8141, CG8360, CG8569, CG8910, CG9014, CG9119, CG9215, CG9806, Cnot4, Deaf1, DhpD, dor, dsx,
elgi, Fer1HCH, Fer2LCH, hiw, Iru, Kots, Kpc1, l(3)73Ah, Loxl1, Lpt, lt, Ltn1, Mat1, mdlc, meep, Mkrn1, mre11, MtnB, mura, mus302, nenya, nopo, nvy, olf413, Pex2,
pix, Polr2L, qin, Rchy1, Roc2, roq, SelR, sinah, Smyd3, SmydA-1, SmydA-2, snky, Sod1, Sod3, sordd2, Su(z)2, Tbh, Timp, Traf6, Trc8, trx, Tsf2, Ubr1, Ubr3, Zmynd10,
Zmynd8

Gene set: RAF2
